Gene list: Galactosylceramide (d18:1/22:0)
Species: Homo sapiens
Database: Harmonizome dataset HMDB Metabolites of Enzymes
Link: http://www.hmdb.ca/metabolites/HMDB10711
Set type: metabolite
Association: protein-metabolite associations by manual literature curation
Measurement: association by literature curation

Genes (68):
A4GALT, ABCA7, ACER1, ACER2, ARSA, ARSD, ARSL, ASAH1, ASAH2, ASAH2B, B3GALT5, B3GNT5, B4GALT6, CD1A, CD1B, CD1C, CD1D, CD1E, CERS1, CERS5, CERT1, CPTP, ENPP7, GAL3ST1, GALC,
GBA1, GBA2, GBGT1, GLA, GLTP, GLTPD2, GM2A, GPAA1, KLRB1, LBP, NEU1, NEU2, NEU4, NPC2, PIGA, PIGB, PIGC, PIGF, PIGG, PIGH, PIGK, PIGL, PIGM, PIGN, PIGO,
PIGP, PIGQ, PIGS, PIGT, PIGU, PIGV, PIGW, PIGX, PIGY, PIGZ, PLEKHA8, PLEKHA8P1, SMPD1, SMPD2, SMPD3, SMPD4, UGCG, UGT8
